Organism: Rattus norvegicus
Source: Gene Ontology annotations
Aspect: biological process
Evidence codes: IEA electronic annotation; ISO sequence orthology

Genes annotated directly (3):
- Smarca4 (SWI/SNF related BAF chromatin remodeling complex subunit ATPase 4): involved in, ISO
- Smarcb1 (SWI/SNF related BAF chromatin remodeling complex subunit B1): involved in, ISO
- Pih1d1 (PIH1 domain containing 1): involved in, IEA; ISO

GO term: positive regulation of glucose mediated signaling pathway
Any process that activates or increases the frequency, rate or extent of glucose mediated signaling pathway.
Identifier: GO:1902661
Synonyms: positive regulation of glucose mediated signalling; up regulation of glucose mediated signaling pathway; up regulation of glucose mediated signalling; up-regulation of glucose mediated signaling pathway; up-regulation of glucose mediated signalling; upregulation of glucose mediated signaling pathway
Parent terms: is a positive regulation of signal transduction; is a regulation of glucose mediated signaling pathway
Regulates: positively regulates glucose mediated signaling pathway
